CD63
Homo sapiens, miEAA, NPInter mature

microRNAs (17):
hsa-miR-103a-2-5p, hsa-miR-133b, hsa-miR-149-3p, hsa-miR-3064-3p, hsa-miR-3167, hsa-miR-326, hsa-miR-328-3p, hsa-miR-330-3p, hsa-miR-361-3p, hsa-miR-3943, hsa-miR-423-3p, hsa-miR-485-3p, hsa-miR-491-3p, hsa-miR-543, hsa-miR-6504-3p, hsa-miR-668-3p, hsa-miR-876-5p
